# catalase activity

Organism: Xenopus laevis
Source: Gene Ontology annotations
Aspect: molecular function
Evidence codes: IEA electronic annotation

Catalysis of the reaction: 2 H2O2 = O2 + 2 H2O.

Genes annotated directly: enables, IEA (5):
- cat.2.L (catalase, gene 2 L homeolog)
- cat.L (catalase, gene 1 L homeolog)
- cat.2.S (catalase, gene 2 S homeolog)
- cat.3.L (catalase, gene 3 L homeolog)
- cat.3.S (catalase, gene 3 S homeolog)

Identifier: GO:0004096
Synonyms: catalase reaction
Parent terms: is a peroxidase activity
